mRNA 5'-diphosphatase activity
Xenopus tropicalis, Gene Ontology annotations

Catalysis of the removal of a 5' terminal diphosphate from the 5'-triphosphate end of an mRNA, leaving a 5'-monophosphate end.

Identifier: GO:0034353
Parent terms: is a polynucleotide 5'-phosphatase activity; is a pyrophosphatase activity; is a catalytic activity, acting on RNA
Aspect: molecular function
Evidence codes: IBA biological aspect of ancestor

Genes annotated directly (1):
- dxo (decapping exoribonuclease): enables, IBA
